GO term: regulation of receptor-mediated endocytosis
Species: Bos taurus
Database: Gene Ontology annotations
Description: Any process that modulates the frequency, rate or extent of receptor mediated endocytosis, the uptake of external materials by cells, utilizing receptors to ensure specificity of transport.
Identifier: GO:0048259
Synonyms: regulation of receptor mediated endocytosis
Parent terms: is a regulation of endocytosis; is a regulation of vesicle-mediated transport
Regulates: regulates receptor-mediated endocytosis
Child terms with annotated genes: regulation of receptor internalization (31); positive regulation of receptor-mediated endocytosis (20); negative regulation of receptor-mediated endocytosis (10); regulation of clathrin-dependent endocytosis (7)
Aspect: biological process
Evidence codes: IBA biological aspect of ancestor; IEA electronic annotation

Genes annotated directly (3):
- ANKRD13A (ankyrin repeat domain 13A): involved in, IBA
- ANKRD13D (ankyrin repeat domain 13D): involved in, IBA
- LRPAP1 (LDL receptor related protein associated protein 1): involved in, IEA

Further genes annotated to more specific terms (42):
GREM1, PICK1, AAK1, ARRB1, PPT1, UNC119, ARF1, CCDC32, HIP1, FLOT1, BICD1, C3, ANGPT1, USH1G, MAGI2, WDR54, PICALM, RAB21, IQSEC3, APLN, SYK, TAMALIN, TBC1D5, DGKD, DKK1,
UBQLN2, PIP5K1C, NUMB, CLU, GSG1L, ARRB2, ANKRD13B, BMP2K, SDCBP, APOC2, CD63, PLCG2, SELE, RABEP1, DRD4, SUSD4, ATAD1
